# ribosomal small subunit export from nucleus

Organism: Sus scrofa
Source: Gene Ontology annotations
Aspect: biological process
Evidence codes: IBA biological aspect of ancestor; IEA electronic annotation

The directed movement of a ribosomal small subunit from the nucleus into the cytoplasm.

Genes annotated directly (6):
- LTV1 (LTV1 ribosome biogenesis factor): involved in, IBA
- NOP9 (NOP9 nucleolar protein): involved in, IBA
- NPM1 (nucleophosmin 1): involved in, IBA
- NUP88 (nucleoporin 88): involved in, IEA; IBA
- RAN (RAN, member RAS oncogene family): involved in, IEA
- XPO1 (exportin 1): involved in, IBA; IEA

Identifier: GO:0000056
Synonyms: ribosomal small subunit export from cell nucleus; ribosomal small subunit export out of nucleus; ribosomal small subunit transport from nucleus to cytoplasm; ribosomal small subunit-nucleus export
Parent terms: is a ribosomal subunit export from nucleus
